Organism: Homo sapiens
Source: miEAA, GO Annotations indirect mature

microRNAs (116):
hsa-miR-1184, hsa-miR-1247-3p, hsa-miR-1262, hsa-miR-1273h-5p, hsa-miR-129-5p, hsa-miR-1304-3p, hsa-miR-1306-5p, hsa-miR-135a-5p, hsa-miR-135b-5p, hsa-miR-149-3p, hsa-miR-1587, hsa-miR-1976, hsa-miR-199a-5p, hsa-miR-199b-5p, hsa-miR-203b-3p, hsa-miR-219b-3p, hsa-miR-24-3p, hsa-miR-25-3p, hsa-miR-302f, hsa-miR-30b-3p, hsa-miR-30c-1-3p, hsa-miR-30c-2-3p, hsa-miR-3157-5p, hsa-miR-3191-5p, hsa-miR-32-5p,
hsa-miR-325, hsa-miR-3620-5p, hsa-miR-363-3p, hsa-miR-367-3p, hsa-miR-3672, hsa-miR-3675-3p, hsa-miR-3689a-3p, hsa-miR-3689b-3p, hsa-miR-3689c, hsa-miR-3689d, hsa-miR-370-3p, hsa-miR-3714, hsa-miR-377-5p, hsa-miR-3977, hsa-miR-4279, hsa-miR-4284, hsa-miR-4302, hsa-miR-4325, hsa-miR-4418, hsa-miR-4437, hsa-miR-4504, hsa-miR-4524a-3p, hsa-miR-455-3p, hsa-miR-4674, hsa-miR-4684-5p,
hsa-miR-4701-3p, hsa-miR-4714-3p, hsa-miR-4722-3p, hsa-miR-4722-5p, hsa-miR-4728-5p, hsa-miR-4768-3p, hsa-miR-4768-5p, hsa-miR-4797-5p, hsa-miR-498-5p, hsa-miR-5007-5p, hsa-miR-508-5p, hsa-miR-509-3-5p, hsa-miR-509-5p, hsa-miR-548c-3p, hsa-miR-5583-3p, hsa-miR-5694, hsa-miR-605-3p, hsa-miR-6086, hsa-miR-6134, hsa-miR-635, hsa-miR-6499-3p, hsa-miR-6512-3p, hsa-miR-6516-5p, hsa-miR-661, hsa-miR-6720-5p,
hsa-miR-6727-3p, hsa-miR-6736-5p, hsa-miR-6742-3p, hsa-miR-6747-3p, hsa-miR-6774-5p, hsa-miR-6776-5p, hsa-miR-6779-5p, hsa-miR-6780a-5p, hsa-miR-6785-5p, hsa-miR-6788-5p, hsa-miR-6791-3p, hsa-miR-6799-5p, hsa-miR-6807-5p, hsa-miR-6808-5p, hsa-miR-6809-3p, hsa-miR-6829-3p, hsa-miR-6830-3p, hsa-miR-6833-3p, hsa-miR-6849-3p, hsa-miR-6851-5p, hsa-miR-6864-3p, hsa-miR-6880-5p, hsa-miR-6883-5p, hsa-miR-6890-3p, hsa-miR-6893-3p,
hsa-miR-6893-5p, hsa-miR-7106-5p, hsa-miR-7156-3p, hsa-miR-7158-3p, hsa-miR-766-3p, hsa-miR-7703, hsa-miR-7847-3p, hsa-miR-7975, hsa-miR-8055, hsa-miR-8062, hsa-miR-887-5p, hsa-miR-889-5p, hsa-miR-924, hsa-miR-92a-3p, hsa-miR-92b-3p, hsa-miR-940

microRNA set: lymphocyte activation (GO:0046649)
